NPAS1
Homo sapiens, Enrichr library BioPlex 2017

Set type: proteins that physically interact with the named protein or belong to its complex
Resource: http://bioplex.hms.harvard.edu/

Genes (15):
SACK1D, PRUNE1, ATG2B, TUBB3, TUBB1, CRYBG3, HAUS6, ARNT2, DNAJB5, ARNT, SMG7, AKAP1, PPP6R1, PRKACB, HSPA8
